ZNF555
Homo sapiens, miEAA, miRTarBase mature

microRNAs (51):
hsa-let-7a-5p, hsa-miR-125b-2-3p, hsa-miR-1262, hsa-miR-1264, hsa-miR-1827, hsa-miR-3120-5p, hsa-miR-3184-3p, hsa-miR-3606-3p, hsa-miR-3664-5p, hsa-miR-3929, hsa-miR-4252, hsa-miR-4255, hsa-miR-4457, hsa-miR-4478, hsa-miR-4522, hsa-miR-4649-3p, hsa-miR-4701-3p, hsa-miR-4705, hsa-miR-4722-5p, hsa-miR-4724-5p, hsa-miR-4768-3p, hsa-miR-4793-3p, hsa-miR-4799-5p, hsa-miR-508-5p, hsa-miR-513a-3p,
hsa-miR-513b-5p, hsa-miR-513c-3p, hsa-miR-542-3p, hsa-miR-548a-3p, hsa-miR-548ar-3p, hsa-miR-548az-3p, hsa-miR-548e-3p, hsa-miR-548f-3p, hsa-miR-5582-3p, hsa-miR-5692a, hsa-miR-6510-3p, hsa-miR-6512-3p, hsa-miR-661, hsa-miR-665, hsa-miR-6720-5p, hsa-miR-6736-5p, hsa-miR-6742-3p, hsa-miR-6776-5p, hsa-miR-6808-5p, hsa-miR-6888-3p, hsa-miR-6893-5p, hsa-miR-7-5p, hsa-miR-7160-5p, hsa-miR-766-3p, hsa-miR-7703,
hsa-miR-940
